microRNA set: Dmtf1
Species: Mus musculus
Database: miEAA, miRTarBase mature

microRNAs (2):
- mmu-miR-324-3p
- mmu-miR-9-5p
